# PAICS

Organism: Homo sapiens
Source: Harmonizome dataset Pathway Commons Protein-Protein Interactions
Set type: interacting protein
Association: protein-protein associations from low-throughput or high-throughput protein-protein interaction data
Measurement: association by data aggregation

phosphoribosylaminoimidazole carboxylase, phosphoribosylaminoimidazole succinocarboxamide synthetase. This gene encodes a bifunctional enzyme containing phosphoribosylaminoimidazole carboxylase activity in its N-terminal region and phosphoribosylaminoimidazole succinocarboxamide synthetase in its C-terminal region. It catalyzes steps 6 and 7 of purine biosynthesis. The gene is closely linked and divergently transcribed with a locus that encodes an enzyme in the same pathway, and transcription of the two genes is coordinately regulated. The human genome contains several pseudogenes of this gene. Multiple transcript variants encoding different isoforms have been found for this gene. [provided by RefSeq, Jul 2008] (NCBI Entrez Gene Database, 10606)

Genes (1478):
AAK1, AAMP, AARS1, ABCD1, ABCE1, ABCF1, ACACA, ACADM, ACAT1, ACLY, ACO2, ACOT13, ACOT8, ACOX1, ACP1, ACSL4, ACSS2, ACTA2, ACTB, ACTBL2, ACTC1, ACTG1, ACTG2, ACTN1, ACTN2,
ACTN3, ACTN4, ACTR2, ACTR3, ADAMTSL4, ADAR, ADK, AFDN, AFG3L2, AGFG1, AGL, AGO1, AGO2, AGPAT5, AGR2, AHCY, AHNAK, AHSA1, AIFM1, AIMP1, AIMP2, AKR1C1, AKR7A2, ALAD, ALB,
ALDH18A1, ALDH1B1, ALDH1L2, ALDH2, ALDH3A2, ALDH9A1, ALDOA, ALDOC, ALYREF, AMPD1, ANAPC1, ANK2, ANKFY1, ANKRD17, ANP32B, ANPEP, ANXA1, ANXA11, ANXA2, ANXA4, ANXA7, AP1B1, AP2A1, AP2A2, AP2B1,
AP2M1, AP2S1, AP3B1, AP3S1, APEH, APOBEC3B, APOBEC3C, ARCN1, ARF1, ARF3, ARF5, ARF6, ARFGEF2, ARG1, ARHGAP1, ARHGAP4, ARHGDIB, ARHGEF1, ARHGEF2, ARHGEF7, ARL2, ARPC3, ARPC4, ARRB1, ASAH1,
ASNS, ATAD1, ATAD3A, ATAD3C, ATG16L1, ATG3, ATG4B, ATG7, ATL3, ATP1A1, ATP1A2, ATP1A3, ATP1A4, ATP2A1, ATP2A2, ATP2A3, ATP2B1, ATP2B2, ATP2B3, ATP2B4, ATP4A, ATP5F1A, ATP5F1B, ATP5F1C, ATP5ME,
ATP5MG, ATP5PO, ATP6V1A, ATP6V1B2, ATP6V1G2, ATP6V1H, ATXN10, ATXN2L, AZGP1, BABAM2, BAG2, BAG4, BAG6, BASP1, BCKDHA, BCL2L2-PABPN1, BLVRB, BMP2K, BOLA2, BPNT1, BRIX1, BROX, BUB3, BYSL, BZW1,
BZW2, C11orf58, C18orf32, C1QBP, CACYBP, CAD, CALM1, CALML5, CALR, CAMK2D, CAND1, CANX, CAP1, CAPG, CAPN1, CAPN2, CAPNS1, CAPRIN1, CAPZA1, CAPZA2, CAPZB, CARD9, CARM1, CARS1, CASP3,
CAT, CBL, CBR1, CBR3, CBS, CBX3, CCAR1, CCDC22, CCNA1, CCT2, CCT3, CCT4, CCT5, CCT6A, CCT7, CCT8, CD2AP, CD9, CDC37, CDC5L, CDK1, CDK2, CDK4, CDSN, CELF2,
CEP76, CES2, CFL1, CHCHD3, CHD3, CHD4, CHI3L1, CHMP2A, CHMP4B, CHTOP, CIRBP, CKAP4, CKAP5, CKB, CLGN, CLIC1, CLIC2, CLIC5, CLNS1A, CLTA, CLTB, CLTC, CLTCL1, CNBP, CNN2,
CNOT1, CNOT10, CNOT11, CNOT3, COASY, COG1, COG4, COG6, COLGALT1, COMT, COPA, COPB1, COPB2, COPE, COPG1, COPG2, COPS2, COPS3, COPS4, COPS5, COPS6, COPS7A, COPS7B, COPS8, COPZ1,
CORO1B, CORO1C, CORO7, COXFA4, CPAP, CPNE1, CPSF6, CPSF7, CPT1A, CRKL, CSDE1, CSE1L, CSNK1A1, CSNK2A1, CSNK2B, CSTA, CSTB, CSTF3, CTPS1, CTPS2, CTSA, CTSD, CUL2, CUL3, CUL4A,
CUL4B, CUL9, CYCS, CYFIP1, CYFIP2, CYP2C8, CYP4Z2P, CYRIA, CYRIB, DAB2, DAP3, DARS1, DAZAP1, DBN1, DCD, DCTN2, DDB1, DDOST, DDX1, DDX17, DDX18, DDX21, DDX24, DDX39B, DDX3X,
DDX41, DDX42, DDX47, DDX5, DDX6, DECR1, DGAT2L7P, DGKE, DHCR24, DHCR7, DHX15, DHX16, DHX30, DHX36, DHX9, DIAPH1, DIMT1, DLAT, DLD, DLST, DNAAF5, DNAJA1, DNAJA2, DNAJB1, DNAJC10,
DNAJC7, DNAJC9, DNM1, DNM1L, DNM2, DNM3, DNMT1, DOCK8, DOK1, DOK7, DPF2, DPYSL2, DRG1, DSC2, DSG1, DSG4, DSP, DSTN, DTYMK, DUT, DYNC1H1, DYNC1I2, DYNC1LI1, DYNC1LI2, EBNA1BP2,
ECH1, ECPAS, EEF1A1, EEF1A1P5, EEF1A2, EEF1B2, EEF1D, EEF1E1, EEF1G, EEF2, EFHD2, EFTUD2, EHD1, EIF1B, EIF2AK2, EIF2S1, EIF2S3, EIF3A, EIF3B, EIF3C, EIF3D, EIF3E, EIF3F, EIF3H, EIF3I,
EIF3K, EIF3L, EIF4A1, EIF4A2, EIF4A3, EIF4E, EIF4G1, EIF4G2, EIF4G3, EIF4H, EIF5, EIF5A, EIF5A2, EIF5AL1, EIF5B, EIF6, ELAVL1, ELMO1, ELMO2, EMD, EMG1, ENO1, ENO2, EPB41, EPB41L2,
EPDR1, EPN1, EPPK1, EPRS1, EPS15, EPS15L1, ERGIC3, ERLIN1, ERLIN2, ESYT1, ESYT2, ETF1, EWSR1, EXOC4, EXOC5, EXOSC3, EXOSC9, EZR, F7, FAF2, FAM91A1, FANCD2, FANCI, FAR1, FARSB,
FASN, FAU, FBL, FDFT1, FEN1, FERMT3, FIG4, FKBP4, FKBP8, FLCN, FLG, FLG2, FLNA, FLNB, FLNC, FLOT1, FLOT2, FN1, FNIP1, FNTB, FOXK1, FOXK2, FSCN1, FTO, FTSJ1,
FTSJ3, FUBP1, FUBP3, FUS, FXR2, FYCO1, G3BP1, G3BP2, G6PD, GABARAP, GABARAPL1, GABARAPL2, GALE, GALK1, GANAB, GAPDH, GAR1, GARS1, GART, GCN1, GDI1, GDI2, GFAP, GFM1, GFPT1,
GFPT2, GGH, GINS4, GLMN, GLO1, GLRX3, GLUD1, GM2A, GMPS, GNA12, GNA13, GNAI2, GNAI3, GNAL, GNAO1, GNAS, GNAT3, GNE, GOLGA7, GP1BB, GPA33, GPC6, GPI, GPN1, GRB2,
GRK2, GRK3, GRWD1, GSN, GSTK1, GSTO1, GSTP1, GTF2B, GTF2I, GTF3C3, GTPBP4, GUCY2F, GYG1, GYS1, H1-1, H1-10, H1-2, H1-4, H1-5, H1-6, H2AC1, H2AC4, H2AZ2, H2BC11, H2BC12L,
H2BC13, H2BC21, H3-4, H4C6, HACD3, HADHA, HADHB, HARS1, HAT1, HBA2, HBE1, HBG1, HBG2, HDAC1, HEATR3, HERC2, HIP1, HIP1R, HK2, HLA-B, HMGA1, HMGB1, HMGB2, HNRNPA0, HNRNPA1,
HNRNPA2B1, HNRNPA3, HNRNPAB, HNRNPC, HNRNPCL1, HNRNPD, HNRNPDL, HNRNPF, HNRNPH1, HNRNPH2, HNRNPH3, HNRNPK, HNRNPL, HNRNPM, HNRNPR, HNRNPU, HNRNPUL1, HP1BP3, HPRT1, HSD17B10, HSD17B4, HSP90AA1, HSP90AA2P, HSP90AA4P, HSP90AB1,
HSP90AB2P, HSP90AB4P, HSP90B1, HSPA1B, HSPA1L, HSPA4, HSPA4L, HSPA5, HSPA6, HSPA7, HSPA8, HSPA9, HSPB1, HSPD1, HSPE1, HSPG2, HSPH1, HUWE1, HYOU1, IARS1, IDH1, IDH2, IDI1, IGF2BP1, IGF2BP2,
IGF2BP3, IGF2R, IGHG1, IGHG2, IGHM, IGKV1-5, IKBIP, IKBKB, IKBKG, ILF2, ILF3, ILK, ILKAP, IMMT, IMPDH2, INPPL1, IPO4, IPO5, IPO7, IPO8, IPO9, IQGAP1, IQGAP2, IQGAP3, IQSEC1,
IRGQ, IRS4, IST1, ITGA4, ITGA5, ITGAV, ITGB1, ITGB2, ITSN2, JUP, KANK2, KARS1, KBTBD6, KCNH2, KCTD12, KEAP1, KHSRP, KIDINS220, KIF2C, KIF5A, KIF5B, KIF5C, KLC1, KLC4, KLHL12,
KNTC1, KPNA2, KPNB1, KRT1, KRT10, KRT13, KRT14, KRT16, KRT17, KRT18, KRT19, KRT2, KRT24, KRT3, KRT31, KRT33B, KRT35, KRT4, KRT5, KRT6A, KRT6B, KRT6C, KRT71, KRT75, KRT76,
KRT77, KRT78, KRT8, KRT80, KRT82, KRT85, KRT9, KTN1, KYAT3, LANCL1, LAP3, LARP1, LARS1, LASP1, LCP1, LDHA, LDHB, LETM2, LGALS1, LGALS3BP, LGALS4, LGALS7B, LGMN, LIN7A, LMAN2,
LMNA, LMNB1, LNX1, LONP1, LPCAT1, LPCAT2, LRBA, LRPPRC, LRRC15, LRRC47, LRRC59, LRRC8C, LSM12, LSM2, LSM3, LTN1, LUC7L2, LYAR, LYPLA2, M6PR, MACF1, MACROH2A1, MAP1A, MAP1B, MAP1LC3B,
MAP1S, MAP4, MAP7, MAPK1, MAPK13, MAPK3, MAPK8, MAPRE1, MARCKS, MARS1, MATR3, MBNL1, MCC, MCCC2, MCM2, MCM3, MCM4, MCM5, MCM6, MCM7, MDH2, MDN1, MEMO1, MIF, MINPP1,
MMP2, MOB4, MOGS, MOV10, MPP1, MPP2, MROH1, MRPL13, MRPL19, MRPL43, MRPS23, MRPS28, MRPS34, MRPS6, MRTO4, MSH2, MSN, MTA2, MTHFD1, MTPN, MTREX, MVB12A, MX1, MYBBP1A, MYH10,
MYH11, MYH14, MYH9, MYL12B, MYL4, MYL6, MYL6B, MYO18A, MYO1B, MYO1C, MYO1E, MYO1F, MYO6, NAA15, NACA, NADSYN1, NAP1L1, NAP1L4, NAPA, NAPG, NARS1, NASP, NAT10, NBR1, NCAPG,
NCBP1, NCKAP1, NCKAP1L, NCOA7, NCSTN, NDUFA2, NDUFA5, NDUFA9, NDUFS1, NDUFS3, NDUFV1, NDUFV2, NECAP2, NEDD4, NEK9, NFKB1, NHP2, NIBAN1, NIF3L1, NIPSNAP1, NIPSNAP2, NME1, NOC3L, NOM1, NOMO1,
NONO, NOP2, NOP56, NOP58, NPM1, NQO1, NRDC, NRF1, NSF, NSMAF, NSUN2, NTPCR, NUCLEOLIN, NUDC, NUDT1, NUDT18, NUDT21, NUP155, NUP188, NUP205, NUP210, NUP214, NUP88, NUP93, NXF1,
OGDH, OGDHL, OLA1, OPLAH, OSBP, OTULINL, OXSR1, P4HB, PA2G4, PABPC1, PABPC3, PABPC4, PABPN1, PACS1, PAFAH1B2, PAFAH1B3, PAIP2, PARP1, PCBD1, PCBP1, PCBP2, PCBP3, PCM1, PCMT1, PCNA,
PDAP1, PDCD10, PDCD5, PDCD6, PDCD6IP, PDHA1, PDHB, PDIA3, PDIA6, PDLIM5, PDXK, PEBP1, PEF1, PELP1, PES1, PFKFB2, PFKL, PFKM, PFKP, PFN1, PFN2, PGAM1, PGAM2, PGAM4, PGAM5,
PGK1, PHB1, PHB2, PHF5A, PHGDH, PI4KA, PICALM, PIK3CA, PIK3R2, PIN1, PIP, PIP4K2C, PKM, PKP1, PLA2G4A, PLAA, PLCD3, PLEC, PLEK2, PLIN3, PLOD1, PLOD3, PLRG1, PLS1, PLS3,
PNP, POF1B, POLD1, POLR1C, POLR2A, POLR2C, POLR2E, PPA1, PPA2, PPIA, PPIB, PPID, PPIH, PPIL1, PPP1CA, PPP1CB, PPP1CC, PPP2CA, PPP2CB, PPP2R1A, PPP2R2A, PPP2R2B, PPP3CB, PPT1, PRDX1,
PRDX2, PRDX3, PRDX4, PRDX6, PRKACA, PRKACB, PRKAG1, PRKCA, PRKCB, PRKCD, PRKCI, PRKCSH, PRKD1, PRKDC, PRMT1, PRMT5, PRPF19, PRPF3, PRPF38B, PRPF39, PRPF4, PRPF6, PRPF8, PRPH, PRPS2,
PRR4, PRRC2C, PSMA1, PSMA2, PSMA3, PSMA5, PSMA6, PSMB1, PSMB2, PSMB3, PSMB5, PSMB6, PSMC3, PSMC4, PSMC5, PSMC6, PSMD1, PSMD11, PSMD12, PSMD13, PSMD14, PSMD2, PSMD3, PSMD6, PSMD7,
PSMD9, PSME3, PSMG1, PSMG2, PSPC1, PTBP1, PTER, PTGES3, PTK2B, PTMA, PTPN11, PTPN23, PUF60, PUM1, PURA, PWP1, PYCR1, PYGB, PYGL, QARS, QKI, QPCT, QRICH1, RAB10, RAB11A,
RAB11B, RAB11FIP5, RAB15, RAB1A, RAB33B, RAB35, RAB39A, RAB5B, RAB5C, RAB7A, RAC1, RAC2, RACK1, RAE1, RALY, RAN, RANBP1, RANBP2, RANBP6, RAP1B, RAP2B, RARS1, RASSF5, RAVER1, RBBP4,
RBBP6, RBM12, RBM14, RBM28, RBM3, RBM34, RBM39, RBM4, RBM4B, RBMX, RBMXL2, RCBTB1, RCC1, RCC2, RCN2, RDX, RFC1, RFC2, RFC4, RNH1, RNPEP, RO60, RPA1, RPA2, RPAP1,
RPL10, RPL10A, RPL10L, RPL11, RPL12, RPL13, RPL13A, RPL14, RPL15, RPL17, RPL18, RPL18A, RPL19, RPL21, RPL22, RPL23, RPL23A, RPL24, RPL26, RPL27, RPL27A, RPL28, RPL29, RPL3, RPL30,
RPL31, RPL32, RPL34, RPL35, RPL35A, RPL36, RPL38, RPL4, RPL5, RPL6, RPL7, RPL7A, RPL8, RPLP0, RPLP1, RPLP2, RPN1, RPS10, RPS11, RPS13, RPS14, RPS15, RPS15A, RPS16, RPS17,
RPS18, RPS19, RPS2, RPS20, RPS21, RPS23, RPS24, RPS25, RPS26, RPS27, RPS28, RPS3, RPS3A, RPS4X, RPS5, RPS6, RPS6KA1, RPS6KA2, RPS6KA3, RPS7, RPS8, RPS9, RPSA, RPTN, RRM1,
RRP1, RSL1D1, RSU1, RTCB, RTRAF, RUVBL2, S100A11, S100A16, S100A8, S100A9, SAFB, SAFB2, SAMHD1, SAR1A, SAR1B, SARS1, SART3, SCAMP3, SCAP, SCCPDH, SCFD2, SCP2, SCRIB, SCYL1, SDCBP,
SDHA, SDHB, SEC22B, SEC23A, SEC23B, SEC24A, SEC24B, SEC24C, SEC31A, SEC61B, SEC63, SEPTIN2, SEPTIN7, SEPTIN9, SERBP1, SERPINB1, SERPINB13, SERPINB2, SERPINB3, SERPINB4, SERPINB6, SERPINB8, SERPINH1, SET, SF1,
SF3A1, SF3A3, SF3B1, SF3B3, SF3B4, SFN, SFPQ, SFXN3, SGK1, SGTA, SH3BP1, SHMT1, SIPA1, SIRT7, SLC16A1, SLC1A5, SLC25A1, SLC25A12, SLC25A13, SLC25A24, SLC25A3, SLC25A5, SLC25A6, SLC2A1, SLC3A2,
SLC7A5, SLIRP, SMAP2, SMARCA4, SMARCA5, SMARCB1, SMARCC1, SMARCC2, SMARCD1, SMC1A, SMCHD1, SMG1, SNAP23, SND1, SNRNP200, SNRNP27, SNRNP70, SNRPA, SNRPA1, SNRPB, SNRPC, SNRPD1, SNRPD2, SNRPD3, SNRPE,
SNRPF, SNRPG, SNU13, SNX2, SNX3, SPTAN1, SPTBN1, SQOR, SQSTM1, SRI, SRM, SRP14, SRP68, SRP72, SRP9, SRPRA, SRRM2, SRRT, SRSF1, SRSF10, SRSF11, SRSF2, SRSF3, SRSF4, SRSF5,
SRSF6, SRSF7, SRSF9, SSB, SSBP1, SSR4, SSRP1, ST13, ST13P4, STARD10, STAT1, STAT3, STAT5B, STAU1, STBD1, STIP1, STK3, STK4, STMN1, STOM, STON2, STRAP, STRBP, STRN3, STUB1,
STX4, STXBP2, STXBP3, SUB1, SUMO1, SUN2, SUPT16H, SUPT5H, SURF4, SWAP70, SYK, SYNCRIP, TACC3, TAF15, TAGLN2, TALDO1, TARDBP, TARS1, TBC1D15, TBC1D2B, TCERG1, TCP1, TECR, TENM3, TERF1,
TEX10, TF, TFAM, TFG, TFRC, TGM1, TGM2, TGM3, THOC6, TIA1, TIAL1, TIMM50, TIMP2, TK1, TKFC, TKT, TLN1, TMC1, TMED10, TMEM160, TMEM177, TMPO, TNPO1, TNPO2, TNRC6B,
TOMM34, TOP1, TOP2A, TP53BP1, TP53I3, TPI1, TPM3, TPP1, TPR, TPT1, TRA2A, TRAF6, TRAP1, TRIM21, TRIM28, TRIM45, TRIP13, TSLIG3A, TSR2, TTBK2, TTC1, TTC39B, TTC9C, TTLL12, TTN,
TUBA1C, TUBA4A, TUBAL3, TUBB, TUBB1, TUBB2A, TUBB3, TUBB4A, TUBB4B, TUBB6, TUBB8, TUFM, TUT4, TXN, TYMS, U2AF1, U2AF2, U2SURP, UBA1, UBA5, UBA52, UBA7, UBAP2L, UBC, UBD,
UBE2B, UBE2L3, UBE2M, UBE2N, UBE2NL, UBE2O, UBE3C, UBL5, UBQLN1, UBR4, UBXN1, UCK2, UNC45A, UNC80, UNK, UPF1, UQCRC2, USP15, USP39, UTP18, VAC14, VAPA, VARS1, VASP, VCAM1,
VCL, VCP, VDAC1, VDAC2, VIM, VPS26A, VPS28, VPS35, VSIG8, VSNL1, VTA1, VTN, WASHC5, WBP2, WDR11, WDR36, WDR45B, WDR48, WDR5, WDR62, WDR77, WWOX, XPNPEP3, XPO1, XPO4,
XPO5, XPO7, XPOT, XRCC4, XRCC5, XRCC6, XRN2, YAE1, YARS1, YBX1, YBX3, YES1, YTHDC2, YTHDF2, YWHAB, YWHAE, YWHAG, YWHAH, YWHAQ, YWHAZ, ZMPSTE24, ZNF207, ZNF326, ZNF638, ZNRD2,
ZW10, ZWILCH, ZYX

Link: http://www.ncbi.nlm.nih.gov/gene/10606
